Organism: Homo sapiens
Source: miEAA, NPInter precursor

microRNAs (2):
- hsa-mir-137
- hsa-mir-148b

microRNA set: TMEM66
